Organism: Homo sapiens
Source: Enrichr library Rare Diseases GeneRIF Gene Lists
Set type: genes associated with a disease
Resource: https://www.ncbi.nlm.nih.gov/gene/about-generif

Genes (20):
ANKRD26, CDC42, FHL1, FLNA, FOXP3, GATA1, GP1BA, GP1BB, GP5, GP9, IL2, ITGB2, MYH9, NBEAL2, RUNX1, THPO, TRPM7, WAS, WIPF1, ZFPM1

Set: Thrombocytopenia x-linked
